isolated cleft palate
Homo sapiens, GenCC gene-disease validity submissions

Identifier: MONDO:0007336

Genes (3):
- PDGFRA (platelet derived growth factor receptor alpha): limited (unknown, Labcorp Genetics (formerly Invitae)) PMID:22473090 PMID:35147171
- ACACB (acetyl-CoA carboxylase beta): limited (unknown, Labcorp Genetics (formerly Invitae)) PMID:28767323
- DENND4B (DENN domain containing 4B): limited (unknown, Labcorp Genetics (formerly Invitae)) PMID:28600779

Shown not to apply (4):
- UBB (ubiquitin B): no known disease relationship (autosomal dominant, Labcorp Genetics (formerly Invitae))
- MORN5 (MORN repeat containing 5): no known disease relationship (unknown, Labcorp Genetics (formerly Invitae)) PMID:27630576
- MIB1 (MIB E3 ubiquitin protein ligase 1): no known disease relationship (unknown, Labcorp Genetics (formerly Invitae)) PMID:28767323
- ARID5B (AT-rich interaction domain 5B): no known disease relationship (unknown, Labcorp Genetics (formerly Invitae))
